SRPK3 (SRSF protein kinase 3)
Homo sapiens, KEA3, prePPI library

Content: binding partners predicted by PrePPI

Interacting proteins (306):
ALX4, ANKRD2, ANKRD34A, ASB10, ASB16, ASPG, AURKC, BARX2, BOLL, BRIX1, BRSK1, BRSK2, CAB39L, CACNA1S, CAMK1, CAMK1D, CAMK2A, CAMKK1, CAMKK2, CAND1, CASKIN1, CCDC137, CCDC86, CCNB1, CCNP,
CDC40, CDC42BPG, CDK3, CDK5R1, CDK5R2, CELF3, CELF4, CELF5, CELF6, CHD1, CHD2, CHEK1, CHKB, CLK1, CLK2, CLK4, CPSF7, CSNK1A1L, CSNK1D, CSNK1E, CSNK1G3, CSNK2A1, CSNK2A2, CSNK2A3, DAZ4,
DAZL, DDX21, DDX54, DGKQ, DHX15, DHX9, DND1, DVL1, DYRK1A, DYRK1B, DYRK2, DYRK3, DYRK4, EBNA1BP2, EEF1G, EEF2, EIF2AK4, EIF3G, ELAVL1, ELAVL2, ELAVL3, ELAVL4, ELP2, EMX1, EPHA10,
ERBB3, ESPN, ESPNL, EWSR1, EXOSC1, EXOSC5, FTSJ3, FZR1, GAR1, GATA4, GNB1, GNB2, GNB3, GNB4, GNB5, GNL3, GRSF1, GSC, GSK3A, GSK3B, GUCY2D, H2AC21, H2AJ, H2AX, H3-4,
HEY2, HIPK4, HNRNPA1, HNRNPA1L2, HNRNPA2B1, HNRNPA3, HNRNPAB, HNRNPC, HNRNPCL1, HNRNPM, HNRNPR, HOXD9, HSP90AA1, HSP90AB1, HTATSF1, ITGA11, ITGA7, KALRN, KRR1, LARP6, LARP7, LBX1, LLPH, LMTK1, LUC7L,
MAP2K2, MAP2K7, MAP3K10, MAP3K15, MAP3K4, MAP4K2, MAPK1, MAPK11, MAPK12, MAPK13, MAPK14, MAPK15, MAPK3, MAPK4, MARK4, MAST1, MCM3AP, MIB2, MNX1, MORF4L1, MORF4L2, MSI1, MSI2, MSX1, MTOR,
MYBBP1A, MYL11, MYLK2, MYLK3, MYOG, MYOZ1, NCBP2, NEDD4L, NEK11, NEK2, NEK3, NEK4, NEK8, NEK9, NIFK, NKX2-5, NKX2-6, NOC3L, NONO, NOP10, NOP2, NOP56, NOTCH1, NOTCH4, NUCLEOLIN,
PABPC1, PABPC1L, PABPC1L2A, PABPC3, PABPC4, PABPC5, PABPN1, PAK1, PAK2, PAK3, PAK5, PCBP1, PDCD11, PDPK1, PHF5A, PITX3, PKN3, PLK5, PNCK, POLDIP3, POU6F1, PPARGC1B, PPP1R27, PPP2CA, PPP2R2A,
PPP2R2B, PPP2R2C, PPP2R2D, PRKACG, PRKCA, PRKCB, PRKCG, PRKCQ, PRKRA, PRP4K, PSKH1, PSMC6, PUF60, RAB6C, RAVER1, RBFOX1, RBFOX2, RBFOX3, RBM10, RBM11, RBM14, RBM18, RBM19, RBM20, RBM23,
RBM24, RBM27, RBM34, RBM38, RBM39, RBM4, RBM42, RBM45, RBMS1, RBMX, RBMX2, RBMXL3, RBMY1A1, RBMY1E, RBPMS, RBPMS2, RCAN1, RCAN3, RDM1, RNPS1, ROCK1, RPS6KA4, RRP15, RRP1B, RSL1D1,
RYR1, SF3B4, SF3B5, SGCA, SGCG, SHANK1, SIX4, SLIRP, SLTM, SNRNP70, SNRPA, SNRPB, SNRPC, SNRPD1, SNU13, SON, SPEG, SREK1, SRPK1, SRPK3, SRRM1, SRRM2, SRSF1, SRSF10, SRSF3,
SRSF4, SRSF5, SRSF6, SRSF8, SRSF9, SSRP1, STAU1, STK24, STK3, STK32C, SYNCRIP, TAF15, TCF15, TDRD10, THRAP3, TIA1, TIAL1, TNK2, TPM1, TRIM72, TSSK6, U2AF1, U2AF2, ULK1, ULK2,
ULK3, UPF3A, USP7, VPS28, WNK2, YBX3
